Organism: Nakaseomyces glabratus CBS 138
Source: Gene Ontology annotations
Aspect: molecular function
Evidence codes: IEA electronic annotation

Genes annotated directly (2):
- GLR1 (glutathione-disulfide reductase GLR1): enables, IEA
- IRC15: enables, IEA

GO term: oxidoreductase activity, acting on a sulfur group of donors, NAD(P) as acceptor
Catalysis of an oxidation-reduction (redox) reaction in which a sulfur-containing group acts as a hydrogen or electron donor and reduces NAD or NADP.
Identifier: GO:0016668
Synonyms: oxidoreductase activity, acting on NADH or NADPH, disulfide as acceptor; oxidoreductase activity, acting on NADH or NADPH, disulphide as acceptor; oxidoreductase activity, acting on sulphur group of donors, NAD or NADP as acceptor
Parent terms: is a oxidoreductase activity, acting on a sulfur group of donors
Child terms with annotated genes: dihydrolipoyl dehydrogenase (NADH) activity (1)
